Organism: Homo sapiens
Source: DSigDB
Evidence: kinase inhibitor profiling, MRC panel

Targets (24):
- RPS6KA1 (ribosomal protein S6 kinase A1): 10.0% of control activity at 0.10uM; 5.0% of control activity at 1.00uM; 5.0% of control activity at 10.00uM
- SGK1 (serum/glucocorticoid regulated kinase 1): 6.0% of control activity at 10.00uM
- RPS6KA3 (ribosomal protein S6 kinase A3): 3.0% of control activity at 0.10uM; 0.0% of control activity at 1.00uM; 0.0% of control activity at 10.00uM
- MYLK (myosin light chain kinase): 15.0% of control activity at 0.10uM; 6.0% of control activity at 1.00uM; 3.0% of control activity at 10.00uM
- PKN2 (protein kinase N2): 13.0% of control activity at 1.00uM; 4.0% of control activity at 10.00uM
- STK3 (serine/threonine kinase 3): 3.0% of control activity at 1.00uM; 2.0% of control activity at 10.00uM
- AURKC (aurora kinase C): 13.0% of control activity at 1.00uM; 7.0% of control activity at 10.00uM
- PRKCA (protein kinase C alpha): 5.0% of control activity at 0.10uM; 1.0% of control activity at 1.00uM; 1.0% of control activity at 10.00uM
- PDK1 (pyruvate dehydrogenase kinase 1): 11.0% of control activity at 1.00uM; 3.0% of control activity at 10.00uM
- AURKB (aurora kinase B): 14.0% of control activity at 1.00uM; 12.0% of control activity at 10.00uM
- PRKACA (protein kinase cAMP-activated catalytic subunit alpha): 7.0% of control activity at 1.00uM; 2.0% of control activity at 10.00uM
- BRSK2 (BR serine/threonine kinase 2): 6.0% of control activity at 10.00uM
- PHKA2 (phosphorylase kinase regulatory subunit alpha 2): 11.0% of control activity at 10.00uM
- PIM2 (Pim-2 proto-oncogene, serine/threonine kinase): 6.0% of control activity at 1.00uM; 1.0% of control activity at 10.00uM
- MELK (maternal embryonic leucine zipper kinase): 8.0% of control activity at 10.00uM
- RPS6KA5 (ribosomal protein S6 kinase A5): 11.0% of control activity at 0.10uM; 3.0% of control activity at 1.00uM; 3.0% of control activity at 10.00uM
- RPS6KB1 (ribosomal protein S6 kinase B1): 11.0% of control activity at 0.10uM; 2.0% of control activity at 1.00uM; 1.0% of control activity at 10.00uM
- AKT1 (AKT serine/threonine kinase 1): 8.0% of control activity at 10.00uM
- PIM1 (Pim-1 proto-oncogene, serine/threonine kinase): 9.0% of control activity at 0.10uM; 1.0% of control activity at 1.00uM; 2.0% of control activity at 10.00uM
- CHEK2 (checkpoint kinase 2): 10.0% of control activity at 10.00uM
- AKT2 (AKT serine/threonine kinase 2): 13.0% of control activity at 10.00uM
- GSK3B (glycogen synthase kinase 3 beta): 5.0% of control activity at 10.00uM
- CHEK1 (checkpoint kinase 1): 13.0% of control activity at 1.00uM; 4.0% of control activity at 10.00uM
- PIM3 (Pim-3 proto-oncogene, serine/threonine kinase): 2.0% of control activity at 0.10uM; 1.0% of control activity at 1.00uM; 1.0% of control activity at 10.00uM

Compound: Go 7874
